(3R)-3-hydroxyacyl-CoA dehydrogenase (NAD+) activity
Arabidopsis thaliana, Gene Ontology annotations

Catalysis of the reaction: a (3R)-3-hydroxyacyl-CoA + NAD+ = a 3-oxoacyl-CoA + NADH + H+.

Identifier: GO:0106386
Synonyms: (3R)-hydroxyacyl-CoA dehydrogenase (NAD) activity; (3R)-hydroxyacyl-CoA dehydrogenase (NAD+) activity
Parent terms: is a oxidoreductase activity, acting on the CH-OH group of donors, NAD or NADP as acceptor
Aspect: molecular function
Evidence codes: IBA biological aspect of ancestor

Genes annotated directly (1):
- ECH2 (enoyl-CoA hydratase 2): enables, IBA
